Disease: Infantile Hypertrophic Pyloric Stenosis 5
Species: Rattus norvegicus
Database: Rat Genome Database disease ontology annotations
Identifier: DOID:9000179
Synonyms: IHPS5
Parent terms: is a hypertrophic pyloric stenosis
Evidence codes: ISO sequence orthology

Genes annotated directly (1):
- Foxf1 (forkhead box F1): ISO from ClinVar
